GO term: positive regulation of immunoglobulin production
Species: Canis lupus familiaris
Database: Gene Ontology annotations
Description: Any process that activates or increases the frequency, rate, or extent of immunoglobulin production.
Identifier: GO:0002639
Synonyms: up regulation of immunoglobulin production; up-regulation of immunoglobulin production; upregulation of immunoglobulin production
Parent terms: is a regulation of immunoglobulin production; is a positive regulation of production of molecular mediator of immune response
Regulates: positively regulates immunoglobulin production
Child terms with annotated genes: positive regulation of isotype switching (13); positive regulation of immunoglobulin production in mucosal tissue (1)
Aspect: biological process
Evidence codes: IBA biological aspect of ancestor; IEA electronic annotation; ISS sequence or structural similarity

Genes annotated directly (5):
- IL13 (interleukin 13): involved in, IBA
- IL21 (interleukin 21): involved in, ISS; IEA
- MZB1 (marginal zone B and B1 cell specific protein): involved in, IBA; IEA
- SASH3 (SAM and SH3 domain containing 3): involved in, IBA; IEA
- TLR9 (toll like receptor 9): involved in, IEA; ISS

Genes annotated directly: involved in, IEA (7):
- IL5 (interleukin 5)
- EPHB2 (EPH receptor B2)
- XBP1 (X-box binding protein 1)
- STX4 (syntaxin 4)
- IL6 (interleukin 6)
- GALNT2 (polypeptide N-acetylgalactosaminyltransferase 2)
- PTPRC (protein tyrosine phosphatase receptor type C)

Further genes annotated to more specific terms (14):
- PAXIP1 (PAX interacting protein 1)
- SHLD1 (shieldin complex subunit 1)
- TGFB1 (transforming growth factor beta 1)
- KMT5C (lysine methyltransferase 5C)
- TP53BP1 (tumor protein p53 binding protein 1)
- TNFSF13 (TNF superfamily member 13)
- MLH1 (mutL homolog 1)
- RIF1 (replication timing regulatory factor 1)
- HMCES (5-hydroxymethylcytosine binding, ES cell specific)
- TFRC (transferrin receptor)
- C17orf99
- IL4 (interleukin 4)
- MSH2 (mutS homolog 2)
- MAD2L2 (mitotic arrest deficient 2 like 2)
